Disease: Fanconi anemia complementation group L
Species: Rattus norvegicus
Database: Rat Genome Database disease ontology annotations
Description: A Fanconi anemia that has material basis in homozygous or compound heterozygous mutation in the PHF9 gene on chromosome 2p16.
Identifier: DOID:0111082
Synonyms: FANCL; FANCL-RELATED CONDITION
Parent terms: is a autosomal recessive disease; is a Fanconi anemia
Evidence codes: ISO sequence orthology

Genes annotated directly (1):
- Fancl (FA complementation group L): ISO from OMIM; ISO from ClinVar PMID:12973351
